Organism: Drosophila melanogaster
Source: FlyBase gene groups

Members (4):
- CG34183 (uncharacterized protein)
- Pgam5 (Phosphoglycerate mutase 5)
- Pgam5-2 (Phosphoglycerate mutase 5-2)
- Ssu72 (Ssu72 CTD phosphatase)

Gene group: Unclassified protein serine/threonine phosphatases (STP-U)
Identifier: FBgg0000263
Parent terms: subgroup of Protein serine/threonine phosphatases (STP)
